Gene set: Propranolol
Species: Homo sapiens
Database: Enrichr library IDG Drug Targets 2022
Set type: protein targets of a drug or compound
Resource: https://drugcentral.org/

Genes (21):
- HTR2C (5-hydroxytryptamine receptor 2C)
- PGRMC1 (progesterone receptor membrane component 1)
- HTR2A (5-hydroxytryptamine receptor 2A)
- CYP1A2 (cytochrome P450 family 1 subfamily A member 2)
- ADRB3 (adrenoceptor beta 3)
- HTR1D (5-hydroxytryptamine receptor 1D)
- HTR6 (5-hydroxytryptamine receptor 6)
- DRD2 (dopamine receptor D2)
- SLC6A4 (solute carrier family 6 member 4)
- ABCB1 (ATP binding cassette subfamily B member 1)
- HTR1A (5-hydroxytryptamine receptor 1A)
- SLC22A1 (solute carrier family 22 member 1)
- CACNA1C (calcium voltage-gated channel subunit alpha1 C)
- HTR2B (5-hydroxytryptamine receptor 2B)
- SIGMAR1 (sigma receptor chaperone 1)
- CYP2D6 (cytochrome P450 family 2 subfamily D member 6 (gene/pseudogene))
- HCN4 (hyperpolarization activated cyclic nucleotide gated potassium channel 4)
- ADRB2 (adrenoceptor beta 2)
- HTR1B (5-hydroxytryptamine receptor 1B)
- ADRB1 (adrenoceptor beta 1)
- HRH1 (histamine receptor H1)
